Structure: ABpraaaapppp
Species: Caenorhabditis elegans
Database: WormBase anatomy annotations
Description: embryonic cell
Identifier: WBbt:0006331
Parent terms: is a apoptotic cell; is a embryonic cell

Genes expressed here (4):
- egl-18 (Putative transcription factor egl-18): WBPaper00004833
- ten-1 (EGF-like domain-containing protein;Teneurin-1;Tox-GHH domain-containing protein): WBPaper00025239
- elt-6 (Transcription factor elt-6): WBPaper00004833
- hcp-3 (Histone H3-like centromeric protein hcp-3): uncertain, WBPaper00005281
